Organism: Homo sapiens
Source: Harmonizome dataset GeneRIF Biological Term Annotations
Set type: biological term
Association: gene-biological term associations from literature-supported statements describing functions of genes
Measurement: association by literature curation

Genes (797):
ABCB1, ABCB5, ABL1, ABRAXAS1, ACE, ACE2, ACP1, ACTR5, ADH5, ADIPOQ, ADM, ADRB1, ADRB2, AGER, AGO2, AGT, AGTR2, AICDA, AIM2, AKT1, ALKBH1, ALKBH2, ALKBH3, AMBN, ANAPC2,
ANO1, ANXA1, ANXA2, APC, APEX1, APEX2, APLF, APOB, APOBEC3B, APOBEC3G, APOE, APTX, AR, ARID1A, ARID1B, ARL11, ARL6IP5, ASCC3, ASF1A, ASF1B, ATF2, ATF3, ATF4, ATM, ATMIN,
ATP23, ATR, AURKA, AURKB, B4GALT7, BACH2, BAP1, BARD1, BAZ1A, BBC3, BCCIP, BCL10, BCL2, BCL2L1, BCLAF1, BCR, BDKRB2, BDNF, BIRC5, BLM, BMI1, BMP1, BMP2, BMP7, BMPR1A,
BRAF, BRAP, BRCA1, BRCA2, BRIP1, BTBD2, BTG2, C1D, CAPZB, CASP3, CASR, CAV1, CAV3, CAVIN1, CBX1, CBX5, CCDC134, CCN1, CCN2, CCN4, CCNA1, CCNB1, CCND1, CCNF, CCNH,
CCR3, CD34, CD4, CD44, CDC42SE2, CDH1, CDH4, CDK1, CDK2, CDK4, CDK5, CDK6, CDK9, CDKN1A, CDKN2A, CDT1, CDX2, CEBPD, CEBPG, CECR2, CETN2, CFL1, CFTR, CHAF1A, CHAF1B,
CHD1L, CHEK1, CHEK2, CHRNA4, CKBE, CLDN4, CLOCK, CLSPN, CLU, CMA1, COMMD5, COMP, COPS5, CPS1, CPT2, CREB1, CREBBP, CRLF2, CRP, CRY2, CSNK2A1, CTNNAL1, CTNNB1, CTNNBIP1, CTSL,
CUL4A, CUX1, CXCL1, CXCL10, CXCL11, CXCL12, CXCL8, CXCR2, CXCR4, DCK, DCLRE1A, DCLRE1B, DCLRE1C, DCN, DDB1, DDB2, DDR1, DDX1, DDX11, DDX5, DEFA1, DEFA3, DEFB4A, DEK, DMAP1,
DMD, DMPK, DNA2, DNMT1, DNTT, DPYD, DTL, DTX3L, DUOX1, DUSP3, DYSF, E2F1, ECE1, EDN1, EEF1E1, EFNA1, EFNA2, EGF, EGFR, EGLN1, EGR1, EGR3, EHD2, EIF2AK3, EIF3A,
EIF4EBP2, EIF4G1, ELF3, ENAH, ENG, EP300, EP400, EPAS1, EPCAM, EPHB6, EPM2A, ERBB2, ERCC1, ERCC2, ERCC3, ERCC4, ERCC5, ERCC6, ERCC6L2, ERCC8, ERN1, ESCO2, ESR1, EVL, EWSR1,
EXO1, EXO5, EZH2, F13A1, F2R, FAN1, FANCB, FANCC, FANCD2, FANCG, FANCI, FANCL, FANCM, FBLN5, FCGR2B, FEN1, FGF10, FGF2, FGF7, FGFBP1, FHIT, FIGNL1, FLNA, FLT1, FN1,
FN3K, FN3KRP, FOXM1, FOXO1, FOXO3, FOXP3, FPR1, FPR2, FSTL1, FUS, FXN, GADD45A, GADD45B, GAS6, GEMIN4, GEN1, GFAP, GFUS, GHRL, GKN1, GLB1, GLI1, GPNMB, GPR39, GPX1,
GSK3B, GSTM1, GSTP1, GSTT1, GTF2H4, GTF2H5, GZMA, GZMB, GZMM, H2AC20, H2AX, H2AZ1, H2BC26, HAT1, HBEGF, HDAC6, HDGF, HGF, HIC1, HIF1A, HIRA, HLTF, HMGA1, HMGA2, HMGB1,
HMGB2, HNF1A, HNRNPC, HNRNPU, HNRNPUL1, HOXA9, HPSE, HRAS, HSF1, HSF4, HSP90AA1, HSP90AA2P, HSPA1A, HSPA5, HSPB1, HTATIP2, HTT, HUS1, HUWE1, IGF1, IGF1R, IGFBP2, IGFBP3, IGFBP5, IL13,
IL16, IL17A, IL18, IL1A, IL2, IL22, IL24, IL33, IL33R, IL6, IL9, ILF2, ILF3, ING1, ING2, INO80, INO80C, IPO4, IQGAP1, IRS1, ISG15, ITGA3, ITGA5, ITGAV, ITGB1,
ITGB3, ITGB4, JAK3, JUN, KAT5, KDM4A, KDM4B, KDM4D, KDM6B, KDR, KIF11, KIF1A, KIN, KIT, KITLG, KLF8, KRAS, KRT23, LAMA3, LAMB3, LAMC2, LCN2, LEP, LGALS1, LGALS7,
LIG1, LIG3, LIG4, LINGO1, LMNA, LOX, LRRC3B, LTF, MAD2L1, MAD2L2, MAGEC2, MAP3K11, MAP3K3, MAPK1, MAPK14, MAPK3, MAPK8, MAPT, MBD1, MBD4, MC1R, MCM10, MCPH1, MDC1, MDM2,
MEN1, MERTK, MGMT, MIR107, MIR1225, MIR126, MIR130A, MIR155, MIR17, MIR182, MIR18A, MIR1915, MIR21, MIR23A, MIR335, MIR34A, MIR423, MIR93, MIR96, MLH1, MLH3, MMP2, MMP28, MMP3, MMP7,
MMP9, MMS19, MMS22L, MORF4L1, MPG, MPLKIP, MPO, MRE11, MSH2, MSH3, MSH4, MSH5, MSH6, MSL1, MSRA, MSRB2, MSTN, MTA1, MTHFR, MTOR, MTPAP, MUC4, MUS81, MUTYH, MYB,
MYC, MYDGF, MYH10, MYH2, MYH4, MYH9, NABP2, NAMPT, NBN, NCAPG2, NCAPH, NCOA3, NCOR2, NEIL1, NEIL2, NEIL3, NEK1, NES, NEWENTRY, NF1, NFKB1, NHEJ1, NME1, NME2, NOG,
NOS1, NOS3, NOVA1, NOX1, NOX4, NPAS2, NPM1, NPPB, NQO1, NR2C2, NR4A1, NR4A2, NRF1, NRG1, NSMCE2, NTHL1, NTRK1, NTRK2, NUCLEOLIN, NUP153, NUPR1, NXNL1, OAZ1, OGG1, OLIG1,
OLIG2, OPRK1, OSM, OTUB2, P2RX7, P2RY11, P2RY2, P4HTM, PALB2, PARD3, PARG, PARP1, PARP10, PARP3, PARP9, PAX2, PAXIP1, PCLAF, PCMT1, PCNA, PDE4A, PDIA3, PIAS1, PIK3CA, PIK3CB,
PIK3CG, PIM1, PIWIL2, PLAT, PLAU, PLAUR, PLK1, PML, PMS1, PMS2, PNKP, POLB, POLD1, POLE, POLG, POLG2, POLH, POLK, POLL, POLM, POLN, POLQ, POLR1H, POLR2A, POMC,
POT1, PPM1D, PPP1R10, PPP1R13L, PPP1R15A, PPP4C, PPP5C, PPP6C, PRDX2, PRDX6, PRG4, PRKCA, PRKCD, PRKCZ, PRKDC, PRKN, PRMT7, PROM1, PRPF19, PSIP1, PSME3, PSME4, PTCH1, PTEN, PTGS2,
PTN, PTPA, PTPRC, RAB11FIP5, RAB27A, RAC1, RAD1, RAD18, RAD23A, RAD23B, RAD50, RAD51, RAD51B, RAD51C, RAD52, RAD54B, RAD54L, RAD9A, RAD9B, RAF1, RAPGEF3, RASSF1, RB1, RBBP8, RBM14,
RBMX, RECQL, RECQL4, RECQL5, REG3A, REV1, REV3L, REXO2, REXO4, RFC1, RFC3, RFWD3, RHOA, RIF1, RIPK4, RNF168, RNF169, RNF2, RNF20, RNF4, RNF40, RNF8, RPA1, RPA2, RPA4,
RPS27L, RPS3, RPS6KA3, RRM1, RRM2, RRM2B, RSF1, RTEL1, RUNX1, RUNX2, RUVBL1, S100A11, S100B, SAMHD1, SAT1, SELENOP, SEM1, SENP7, SERBP1, SERPINA3, SERPINE1, SET, SETMAR, SETX, SFPQ,
SFR1, SHH, SHPRH, SIRT1, SIRT6, SLC2A1, SLC44A1, SLX4, SMAD3, SMAD4, SMARCA2, SMARCA4, SMARCA5, SMARCAL1, SMC1A, SMC5, SMC6, SMPD1, SMUG1, SOCS3, SOD2, SOX4, SP1, SPARC, SPDYA,
SPIDR, SPINK1, SPP1, SPRR2A, SPTAN1, SSRP1, STAT3, STUB1, STX2, SUB1, SUMO1, SUMO2, SUMO3, SUPT16H, SUV39H1, SUZ12, SWI5, SYTL2, TCEA1, TDG, TDP1, TDP2, TERC, TERF2, TERT,
TFAM, TFEB, TFF1, TFF2, TFF3, TGFB1, TGFB2, TGFB3, TGFBR1, TGFBR2, TIMP1, TIRAP, TK1, TK2, TLK1, TLR2, TLR3, TLR4, TLR5, TLR9, TNF, TNFRSF11B, TNFRSF12A, TNFSF11, TNFSF12,
TNIP2, TNKS, TONSL, TOP1, TOP1MT, TOP2A, TOPBP1, TOX4, TP53, TP53BP1, TP63, TP73, TPSAB1, TPT1, TRAF3, TRAT1, TREX2, TRIM28, TRIM72, TRRAP, TSC2, TSC22D3, TSLP, TUBB1, TUBB3,
TWNK, TXN, TYMS, UBA2, UBE2B, UBE2I, UIMC1, UNG, UPF1, USF1, USH1C, USP11, USP20, USP45, USP47, USP5, UVRAG, UVSSA, VASP, VCAM1, VCAN, VCP, VEGFA, VIP, VTN,
WRAP53, WRN, XAB2, XCL1, XIAP, XPA, XPC, XRCC1, XRCC2, XRCC3, XRCC4, XRCC5, XRCC6, XRCC6P5, YAP1, YARS1, YBX1, ZBTB1, ZHX2, ZNF143, ZNF668, ZRANB3

Set: repair
